Curated Gene Ontology annotations of one organism
Evidence codes: ISS sequence or structural similarity

proton motive force-driven ATP synthesis (biological process, GO:0015986)
- MT-ATP6 (ATP synthase F(0) complex subunit a): involved in, ISS

proton transmembrane transport (biological process, GO:1902600)
- MT-ATP6: involved in, ISS

proton channel activity (molecular function, GO:0015252)
- MT-ATP6: enables, ISS

proton-transporting ATP synthase complex (cellular component, GO:0045259)
- MT-ATP6: part of, ISS

Organism: Tropidurus montanus
